Curated Gene Ontology annotations of one organism
Evidence codes: ISS sequence or structural similarity

ATP hydrolysis activity (molecular function, GO:0016887)
- 16 (DNA packaging protein): enables, ISS

DNA polymerase activity (molecular function, GO:0034061)
- 2 (DNA polymerase): enables, ISS

host cell plasma membrane (cellular component, GO:0020002)
- 14 (Antiholin): located in, ISS

Organism: Bacillus phage B103
